GO term: nuclease activity
Species: Danio rerio
Database: Gene Ontology annotations
Description: Catalysis of the cleavage of ester linkages within nucleic acids.
Identifier: GO:0004518
Parent terms: is a catalytic activity, acting on a nucleic acid
Child terms with annotated genes: endonuclease activity (70); exonuclease activity (47); DNA nuclease activity (37); RNA nuclease activity (64)
Aspect: molecular function
Evidence codes: IEA electronic annotation

Genes annotated directly: enables, IEA (20):
- ahcy (adenosylhomocysteinase)
- apex1 (apurinic/apyrimidinic endodeoxyribonuclease 1)
- cuzd1.1 (CUB and zona pellucida like domains 1, tandem duplicate 1)
- dnase1l1 (deoxyribonuclease 1 like 1)
- dnase1l4.1 (deoxyribonuclease 1 like 4, tandem duplicate 1)
- ercc5 (ERCC excision repair 5, endonuclease)
- exo1 (exonuclease 1)
- fan1 (FANCD2 and FANCI associated nuclease 1)
- fen1 (flap structure-specific endonuclease 1)
- gcdhb (glutaryl-CoA dehydrogenase b)
- gng2 (G protein subunit gamma 2)
- hspa12b (heat shock protein family A (Hsp70) member 12B)
- im:7147916 (im:7147916)
- LOC100150025 (LOC100150025)
- rnaseh1 (ribonuclease H1)
- snd1 (staphylococcal nuclease and tudor domain containing 1)
- tas2r200.1 (taste receptor, type 2, member 200, tandem duplicate 1)
- usb1 (U6 snRNA biogenesis 1)
- zgc:110269 (zgc:110269)
- zgc:113265 (zgc:113265)

Further genes annotated to more specific terms (93):
tatdn3, rexo2, nthl1, aste1a, dna2, cnot6a, dnase2b, ago3b, ern1, zgc:85936, rag1, lactb2, dicer1, xrcc6, pld6, rad9a, exd3, tatdn1, isg20, rnaset2l, endou2, elac1, aplf, xrcc5, cnot6l,
mre11a, parn, exo5, dis3l, rexo1, neil3, slx1b, meiob, wrn, nme7, dclre1a, zc3h12ab, xrn1, helz2b, rnasekb, pde12, mus81, helz2a, noctb, piwil1, rag2, dis3, rexo4, nocta, swt1,
mrpl44, rnaset2, dis3l2, dbr1, si:dkey-150i13.2, prorp, helz2c, n4bp1, endou, rpp38, thy1, dclre1b, dclre1c, tsen34, pan2, cnot7, toe1, rexo5, ints11, zgc:152968, elac2, ago2, rnasel3, ogg1, nob1,
ago3a, exosc10, las1l, xrn2, rnaseka, piwil2, nme5, ern2, zc3h12aa, plex9.2, rad9b, slc52a2, zranb3, trir, pole, polb, polg, pop5
